Organism: Homo sapiens
Source: ChEA3 tissue library, skin
Content: genes co-expressed with the factor in samples of this tissue

Co-expressed genes (300):
ZAP70, RP11-12A20.7, RP11-368J21.4, TLR9, RPH3A, LINGO4, TRBV15, KIR3DL1, CLEC4GP1, IGKV2D-14, OR3B1P, TSPY12P, TRIM40, RP11-432M8.21, RP11-432M8.4, LL22NC03-23C6.15, RP1-298M8.1, HEATR9, LL22NC03-84E4.13, PRAMEF35P, OR5AN2P, GPR152, RP11-812E19.12, IGHV3-76, RP11-441G8.1,
ABHD17AP8, AC006335.6, PGBD4P1, CIB3, RP11-960H2.1, OR5T2, RP1-202I21.3, RPS29P26, GP9, OR2T7, ALOX15P2, STAP2, SIGLEC28P, OR6Y1, TSPY11P, RP11-146P2.1, VN1R32P, RP11-552J9.13, OR56A4, RP11-393N21.1, CTC-422A18.1, MTCO2P32, OR13Z1P, RPL6P5, OR7E93P,
RP11-632K21.6, TTTY25P, OR10D5P, SLC29A4P2, TBATA, TKTL2, RP11-747H12.1, CDY2B, NPAP1P7, RP11-321E2.6, ATP5F1AP4, OR5G1P, GRPEL2P3, RP11-399L7.3, FGF21, IL31, MTCO1P52, AC079325.6, RP11-8L8.1, RP11-775E10.1, MRPS31P1, CRIPTOP5, NBPF21P, FKBP4P8, ARAFP1,
VENTXP7, MTCO1P30, RP11-203M5.6, C7orf33, IGKV2-23, REG3A, RP1-300I2.3, RP5-1025A1.2, CTB-60E11.11, BPIFA4P, MOXD2P, OR2A12, SLC25A20P1, ASB10, USP17L10, AF146191.8, RP11-627K11.5, OR4A13P, C20orf173, CICP24, RBMY2XP, CTC-369M3.1, RP11-1315F8.2, RP5-1014O16.9, RP11-131M6.3,
CLUHP1, RP5-1014O16.1, AC136616.3, FOXI2, IGHD3-16, KRT125P, REG1A, OR10C1, RP11-81A1.8, RP11-567B20.2, AC016696.1, RP11-432M8.5, SIGLECL1, RP11-88L20.1, OPN1LW, MC3R, RP11-12A20.8, SPAG11A, MEP1AP4, AC005626.3, TNP2, OR2M5, TRPC6P1, WFDC9, TSPY13P,
HBBP1, UBQLN1P1, TSPY1, COX6B1P2, CTA-369K23.1, RP11-529A4.12, CTD-2358C21.2, CAPNS1P1, AP005242.1, RP4-630C24.1, DUX4L52, USP17L11, RP11-688D15.2, CELA1, KLF2P3, IGHV1OR16-1, PROP1, PABPC1P8, ITIH1, RPS12P10, OR8I1P, RP11-1379J22.7, RP11-232A1.2, MARK2P14, CLUHP5,
RP11-386M24.5, FEM1AP4, RP11-294C11.7, RP11-499P1.1, IGHVIV-44-1, ENPP7P9, RP11-670N15.2, AP000889.1, CH507-254M2.6, OR5J1P, CH17-118O6.4, MRPS16P2, OR1P1, RP1-13D10.2, PPP1R10P1, RP11-548K12.5, RP3-406A7.1, AC017028.1, SAGE4P, AC026150.6, AC008746.9, RP11-598O8.1, CDY7P, KRT16P1, ZNF847P,
CEACAMP5, RP11-597A11.3, CICP8, RP11-504E21.1, NANOS2, CEACAM20, YBX1P5, IRF5P1, RP11-97I14.1, IFNWP9, WASF1P1, OR8D4, RTP1, IMMP1LP3, RP11-746M1.8, ABHD17AP7, OR2AE1, Z95704.3, CACNG3, PRSS3P3, NXPE2P1, IGKV1D-37, MTND4P2, CD177P1, RBMY1A1,
ANKRD60, KRT18P16, PRR23D1, LCNL1, DUX4L16, AC026369.1, PRR23D2, RP11-147B8.4, RP11-438O11.1, OR2L9P, SRMP1, OR5B2, CYP4A26P, TSPY8, CH507-9B2.2, AC007274.5, RP11-14I2.2, GPR139, GRAP2, RP11-478C6.1, TRPC7, NDUFA3P6, MMP26, RP3-369A17.2, AC018865.5,
REG3G, SALL1P1, CTRB1, SIX6, OR52Y1P, OR5AP2, AC008984.6, CICP17, DMP1, SLC22A6, CA5AP1, CDC14C, FAM90A24, TUBB7P, ATP6V1G1P2, CT476828.21, CT476828.5, EFCAB8, CTD-2557P19.4, TUBA5P, OR13A1, RP11-419N10.5, AC114755.3, ANHX, EVX1,
PHB1P20, REG4, RP11-472G23.3, HTR3C, GPR32P1, RHO, OR8K2P, OR10G6, RP11-368M16.6, SPANXN1, SBK3, RP11-73B2.3, NDUFA3P3, RP11-92C4.4, RETNLB, FAM90A14, RP11-665E10.1, RP11-310K10.1, ATG3P1, RP11-361M10.3, FAM27E4, RP11-91K8.4, AC018712.2, IL25, RP11-192B18.1,
MUC2, CACNG2, FLRT1, SSX7, PTBP1P, RP11-293F5.8, KCNK10, OR7E96P, NBEAP1, CDK2AP2P2, OPN4, GLDCP1, AC117947.1, PRPF40B, OR2V1, CNBD1, KRTAP10-5, ARF1P1, RP11-274J2.1, CTD-2267D19.7, RP11-429O2.1, AC130360.7, CH507-236L23.4, GABRB2, CKS1BP5

Transcription factor: IRF5 (interferon regulatory factor 5)
